Organism: Mus musculus
Source: Mouse Genome Informatics, Mammalian Phenotype annotations of single-gene genotypes

Genes whose perturbation gives this phenotype (60):
- Egfr (epidermal growth factor receptor): Egfr<tm1Mag>/Egfr<tm1Mag> PMID:7618084
- Ebf2 (early B cell factor 2): Ebf2<tm1.1Ggc>/Ebf2<tm1.1Ggc> PMID:16774995
- Cadps2 (Ca2+-dependent activator protein for secretion 2): Cadps2<tm1Tfr>/Cadps2<tm1Tfr> PMID:17380209
- Agtpbp1 (ATP/GTP binding protein 1): Agtpbp1<pcd>/Agtpbp1<pcd> PMID:3678603; Agtpbp1<pcd-8J>/Agtpbp1<pcd-8J>; Agtpbp1<pcd>/Agtpbp1<pcd> PMID:2077109
- Grid2 (glutamate receptor, ionotropic, delta 2): Grid2<Lc-J>/Grid2<+> PMID:10804210; Grid2<Lc>/Grid2<+> PMID:2077109; Grid2<ts3>/Grid2<ts3> PMID:25250835
- Atf2 (activating transcription factor 2): Atf2<tm1Glm>/Atf2<tm1Glm> PMID:8538792
- Rreb1 (ras responsive element binding protein 1): Rreb1<Sao>/Rreb1<Sao> PMID:38198538; Rreb1<Sao>/Rreb1<+> PMID:38198538
- Zfp423 (zinc finger protein 423): Zfp423<tm1Reed>/Zfp423<tm1Reed> PMID:17524391
- Thrb (thyroid hormone receptor beta): Thrb<tm2Few>/Thrb<tm2Few> PMID:11274423; Thrb<tm2Few>/Thrb<+> PMID:11274423
- Arcn1 (archain 1): Arcn1<nur17>/Arcn1<nur17> PMID:20502676
- Phyh (phytanoyl-CoA hydroxylase): Phyh<tm1Safe>/Phyh<tm1Safe> PMID:19004801
- Immt (inner membrane protein, mitochondrial): Immt<Gt(AW0256)Wtsi>/Immt<+> PMID:36974636
- Atxn1 (ataxin 1): Atxn1<tm1Hzo>/Atxn1<+> PMID:12086639; Atxn1<tm1Hzo>/Atxn1<+> PMID:17322884
- Cacna2d2 (calcium channel, voltage-dependent, alpha 2/delta subunit 2): Cacna2d2<du>/Cacna2d2<du> PMID:4177347
- Ugt1a2 (UDP glucuronosyltransferase 1 family, polypeptide A2): Ugt1<tm1.1Afmu>/Ugt1<tm1.1Afmu> PMID:22094718; Ugt1<tm1.1Afmu>/Ugt1<tm1.1Afmu> PMID:25062689
- Als2 (alsin Rho guanine nucleotide exchange factor): Als2<tm1Jei>/Als2<tm1Jei> PMID:16321985
- Golga2 (golgin A2): Golga2<tm1.2Baos>/Golga2<tm1.2Baos> PMID:28028212
- Pi4k2a (phosphatidylinositol 4-kinase type 2 alpha): Pi4k2a<Gt(AK0094)Wtsi>/Pi4k2a<Gt(AK0094)Wtsi> PMID:19581584
- Bmi1 (Bmi1 proto-oncogene, polycomb ring finger): Bmi1<tm1Brn>/Bmi1<tm1Brn> PMID:7926765
- Sumf1 (sulfatase modifying factor 1): Sumf1<Gt(RST760)Byg>/Sumf1<Gt(RST760)Byg> PMID:17360554
- Npc1 (NPC intracellular cholesterol transporter 1): Npc1<m1N>/Npc1<m1N> PMID:11530237; Npc1<spm>/Npc1<spm> PMID:6315811; Npc1<tm1Mbjg>/Npc1<tm1Mbjg> PMID:21896731
- Vim (vimentin): Vim<tm1Cba>/Vim<tm1Cba> PMID:9888296
- Slc9a6 (solute carrier family 9 (sodium/hydrogen exchanger), member 6): Slc9a6<tm1Dgen>/Slc9a6<+> PMID:29349289; Slc9a6<tm1Tigm>/Y PMID:29349289
- Scyl1 (SCY1-like 1 (S. cerevisiae)): Scyl1<mdf>/Scyl1<mdf> PMID:17571074
- ag (agitans): ag/ag PMID:13263446
- Morc2a (microrchidia 2A): Morc2a<em1Snupy>/Morc2a<+> PMID:34695197
- Lyst (lysosomal trafficking regulator): Lyst<bg-J>/Lyst<bg-J>; Lyst<bg-2J>/Lyst<bg-2J>
- Kl (klotho): Kl<kl>/Kl<kl> PMID:9363890
- Herc1 (HECT and RLD domain containing E3 ubiquitin protein ligase family member 1): Herc1<tbl>/Herc1<tbl> PMID:3678603
- Pura (purine rich element binding protein A): Pura<tm1Kkh>/Pura<tm1Kkh> PMID:12972605; Pura<tm1Herm>/Pura<tm1Herm> PMID:22010047
- hpc: hpc/hpc PMID:12106375
- Fzd4 (frizzled class receptor 4): Fzd4<tm1Nat>/Fzd4<tm1Nat> PMID:11425903
- stu (stumbler): stu/stu; stu/stu PMID:7225892
- Kcnj6 (potassium inwardly-rectifying channel, subfamily J, member 6): Kcnj6<wv>/Kcnj6<wv> PMID:2077109
- Trpc3 (transient receptor potential cation channel, subfamily C, member 3): Trpc3<Mwk>/Trpc3<+> PMID:19351902
- B4galt2 (UDP-Gal:betaGlcNAc beta 1,4- galactosyltransferase, polypeptide 2): B4galt2<tm1Masn>/B4galt2<tm1Masn> PMID:19265195
- Phyhipl (phytanoyl-CoA hydroxylase interacting protein-like): Phyhipl<em1Tsdk>/Phyhipl<em1Tsdk> PMID:33712038
- Acbd5 (acyl-Coenzyme A binding domain containing 5): Acbd5<tm1a(EUCOMM)Wtsi>/Acbd5<tm1a(EUCOMM)Wtsi> PMID:33244184
- Trim2 (tripartite motif-containing 2): Trim2<Gt(IRESBetageo)11Pgr>/Trim2<Gt(IRESBetageo)11Pgr> PMID:18687884
- Arsg (arylsulfatase G): Arsg<tm1Tdi>/Arsg<tm1Tdi> PMID:22689975
- nr (nervous): nr/nr PMID:4698906
- Zfp212 (Zinc finger protein 212): Zfp212<em1Jhsn>/Zfp212<em1Jhsn> PMID:34815492
- Naglu (alpha-N-acetylglucosaminidase (Sanfilippo disease IIIB)): Naglu<tm1Efn>/Naglu<tm1Efn> PMID:17712420
- Pfdn5 (prefoldin 5): Pfdn5<nmf5a>/Pfdn5<nmf5a> PMID:20956523
- Erbb3 (erb-b2 receptor tyrosine kinase 3): Erbb3<tm1Gne>/Erbb3<tm1Gne> PMID:9362461
- Skor2 (SKI family transcriptional corepressor 2): Skor2<tm1Yono>/Skor2<tm1Yono> PMID:24491816
- Wdr81 (WD repeat domain 81): Wdr81<nur5>/Wdr81<nur5> PMID:23595742
- Scn8a (sodium channel, voltage-gated, type VIII, alpha): Scn8a<Clth>/Scn8a<Clth> PMID:19737145
- Camk4 (calcium/calmodulin-dependent protein kinase IV): Camk4<tm1Arm>/Camk4<tm1Arm> PMID:11069976
- Prnp (prion protein): Prnp<tm2.1Cwe>/Prnp<tm2.1Cwe> PMID:11179214; Prnp<tm1Cwe>/Prnp<tm2.1Cwe> PMID:11179214
- Cers1 (ceramide synthase 1): Cers1<tm1.1Kwi>/Cers1<tm1.1Kwi> PMID:23074226
- Reln (reelin): Reln<rl>/Reln<+> PMID:10876649; Reln<rl-Alb>/Reln<rl-Alb> PMID:1557392
- Npc2 (NPC intracellular cholesterol transporter 2): Npc2<tm1Plob>/Npc2<tm1Plob> PMID:15071184
- Ireb2 (iron responsive element binding protein 2): Ireb2<tm1Roua>/Ireb2<tm1Roua> PMID:11175792
- Rora (RAR-related orphan receptor alpha): Rora<tm1Mba>/Rora<tm1Mba> PMID:9520475; Rora<tm1Vgi>/Rora<tm1Vgi> PMID:9510031; Rora<sg>/Rora<+> PMID:1511513
- Ank3 (ankyrin 3, epithelial): Ank3<tm1Bnt>/Ank3<tm1Bnt> PMID:9832557
- Cbln1os (cerebellin 1 precursor protein opposite strand): Cbln1os<em1Xis>/Cbln1os<em1Xis> PMID:33762741
- Psap (prosaposin): Psap<tm3.1Ggb>/Psap<tm3.1Ggb> PMID:20015957
- Fmr1 (fragile X messenger ribonucleoprotein 1): Fmr1<tm1Usdn>/Y PMID:17442505
- Pianp (PILR alpha associated neural protein): Pianp<tm1d(KOMP)Wtsi>/Pianp<tm1d(KOMP)Wtsi> PMID:31511635

Phenotype: decreased Purkinje cell number
fewer than normal neuronal cells that are located in the interface of the molecular and granular layers of the cerebellar cortex
Identifier: MP:0000880
Synonyms: reduced Purkinje cell number
Parent terms: is a abnormal Purkinje cell number; is a decreased neuron number
